Organism: Homo sapiens
Source: Enrichr library Jensen TISSUES
Set type: genes or proteins expressed in a tissue or cell type
Resource: http://tissues.jensenlab.org/

Genes (84):
A2M ANGPT4 ARHGAP17 ATP6AP2 C1GALT1C1 C1QTNF3 CALD1 CCL18 CCN2 CDH13 CDK5RAP3 CNN1 COG6 COMMD6 COPB1 CRISPLD1 CSRP2 CTHRC1 CYP4X1 DIMT1 DPP8 DROSHA EGLN1 EGLN3 EIF2A
EIF3K EIF3L ENOPH1 GFM2 GLB1L2 GLT8D1 GRHPR GSTM1 HM13 INPP5F INTS4 ITGA11 KCTD10 KLHDC1 LAS1L LIN37 LRP10 LTAP1 MCCC1 MCOLN1 MINDY3 MORF4L1 MS4A6A MSTO1 MYEF2
NOB1 NSUN3 ORMDL2 PDGFD PGM2 PGR PLCD1 POGK PPP1R14A PPP4R3A PROM1 PSMC6 PTGIS RPL5 SAMD1 SCPEP1 SEC23IP SHROOM3 SLC40A1 SMOC2 SPTAN1 SSBP3-AS1 STOML1 TAGLN TCEAL3
TDRKH TRMT1L TWF2 TWSG1 USP16 VIRMA VKORC1 WDR41 ZC3H15

Set: Aorta
